cel-miR-35
Caenorhabditis elegans, TargetScan Worm 6.2

Method: predicted from conserved seed matches in 3' UTRs; 8mer sites are usually the strongest, then 7mer-m8 and 7mer-A1

Predicted targets with a conserved site (89):
- cal-5 (EF-hand domain-containing protein)
- rgs-6 (Regulator of G-protein signaling rgs-6)
- uig-1 (PH domain-containing protein;Protein vav)
- H10E21.5 (RING-type domain-containing protein)
- W05B5.1 (uncharacterized protein)
- par-1 (Serine/threonine-protein kinase par-1)
- C39E9.8 (DUF19 domain-containing protein;Transposase)
- dnj-1 (DnaJ homolog subfamily B member 1)
- cex-2 (Calexcitin-2)
- tag-275 (Peptidase M12B domain-containing protein)
- mab-3 (Protein male abnormal 3)
- C13B4.1 (DOMON domain-containing protein;ascorbate ferrireductase (transmembrane))
- alr-1 (Homeobox ARX homolog alr-1)
- Y44A6D.3 (Brinker DNA-binding domain-containing protein)
- wrt-3 (Warthog protein 3)
- snb-2 (V-SNARE coiled-coil homology domain-containing protein)
- ZK899.1 (uncharacterized protein)
- lron-11 (eLRR (extracellular Leucine-Rich Repeat) ONly)
- egl-1 (Programmed cell death activator egl-1)
- F07C6.4 (Cytohesin Ubiquitin Protein Inducing domain-containing protein;FERM domain-containing protein)
- doxa-1 (Dual oxidase maturation factor 1)
- bath-40 (BTB and MATH domain-containing protein 40)
- C11E4.4
- rig-4 (Protein sidekick homolog)
- msi-1 (RNA-binding protein Musashi homolog 1)
- cat-6 (Protein kinase domain-containing protein)
- F26A3.4 (Protein-tyrosine-phosphatase)
- nlp-15 (Neuropeptide-Like Protein)
- unc-49 (Gamma-aminobutyric acid receptor subunit beta;Neur_chan_memb domain-containing protein;Neurotransmitter-gated ion-channel ligand-binding domain-containing protein;Neurotransmitter-gated ion-channel transmembrane domain-containing protein;uncharacterized protein)
- cutl-15 (ZP domain-containing protein)
- D2092.4 (Thioredoxin domain-containing protein)
- ric-7 (CRAL-TRIO domain-containing protein;DUF1336 domain-containing protein;uncharacterized protein)
- D1054.9 (DUF148 domain-containing protein;Mucin-5AC;Prion-like-(Q/N-rich)-domain-bearing protein)
- unc-52 (Basement membrane proteoglycan;Basement membrane-specific heparan sulfate proteoglycan core protein;Ig-like domain-containing protein)
- srap-1 (Apple domain-containing protein)
- tnt-2 (Troponin T)
- cho-1 (High-affinity choline transporter 1)
- pat-12 (Protein pat-12)
- nas-1 (Zinc metalloproteinase nas-1)
- tsp-20 (Tetraspanin)
- ztf-11 (Zinc finger protein ztf-11)
- K03B8.6 (uncharacterized protein)
- T28D6.4 (Nephrocystin 3-like N-terminal domain-containing protein)
- mrp-7 (Multidrug resistance protein mrp-7)
- rig-6 (Contactin rig-6)
- bcl-11 (C2H2-type domain-containing protein)
- bli-4 (Endoprotease bli-4)
- sup-26 (RRM domain-containing protein)
- nmy-3 (Myosin motor domain-containing protein)
- F09G2.1 (Protein kinase domain-containing protein)
- paqr-3 (Progestin and AdipoQ Receptor family)
- ptr-23 (SSD domain-containing protein)
- dbd-5 (uncharacterized protein)
- lin-2 (Protein lin-2)
- letm-1 (Mitochondrial proton/calcium exchanger protein)
- ndk-1 (Nucleoside diphosphate kinase)
- ced-1 (Cell death abnormality protein 1)
- T28D6.5 (CUB domain-containing protein)
- toh-1 (Zinc metalloproteinase nas-26)
- cab-1 (Protein cab-1)
- dsh-1 (DiSHevelled related)
- trp-4 (Ion transport domain-containing protein)
- mca-3 (Calcium-transporting ATPase)
- hlh-11 (Helix-loop-helix protein 11)
- snf-1 (Sodium: Neurotransmitter symporter Family)
- dab-1 (PID domain-containing protein)
- abhd-14 (AB hydrolase-1 domain-containing protein)
- cyd-1 (G1/S-specific cyclin-D)
- ATPase
- R05H11.2 (uncharacterized protein)
- lin-59 (putative histone-lysine N-methyltransferase lin-59)
- tsn-1 (Staphylococcal nuclease domain-containing protein 1)
- F29B9.8 (Serpentine Receptor, class T)
- egl-13 (HMG box domain-containing protein;Transcription factor egl-13)
- shk-1 (Potassium voltage-gated channel protein shk-1)
- ell-1 (OCEL domain-containing protein)
- mig-10 (Abnormal cell migration protein 10)
- spn-4 (RRM domain-containing protein)
- lin-29 (C2H2-type domain-containing protein;Zinc finger transcription factor lin-29)
- ser-3 (G-protein coupled receptors family 1 profile domain-containing protein)
- arrd-25 (Arrestin C-terminal-like domain-containing protein)
- egl-3 (Neuroendocrine convertase 2)
- ceh-18 (Homeobox protein ceh-18;POU domain protein)
- C30F12.2 (ATPase N2B)
- F53B1.3 (Conserved plasma membrane protein)
- T05C1.1 (Activin_recp domain-containing protein)
- lin-23 (F-box domain-containing protein;F-box/WD repeat-containing protein lin-23)
- F42H10.3 (LIM and SH3 domain protein F42H10.3)
- nhl-2 (B box-type domain-containing protein)
